Disease: hypermethioninemia with deficiency of S-adenosylhomocysteine hydrolase
Species: Saccharomyces cerevisiae S288C
Database: Alliance of Genome Resources disease annotations
Description: A hypermethioninemia characterized by autosomal recessive inheritance of psychomotor delay, severe myopathy, hypermethioninaemia and elevated serum creatine kinase levels that has material basis in compound heterozygous mutation in the AHCY gene on chromosome 20q11.
Identifier: DOID:0111039
Synonyms: AHCY-RELATED DISORDER; hypermethioninemia due to S-adenosylhomocysteine hydrolase deficiency; hypermethioninemia with S-adenosylhomocysteine hydrolase deficiency; psychomotor retardation due to S-adenosylhomocysteine hydrolase deficiency
Parent terms: is a hypermethioninemia
Evidence codes: IEA electronic annotation

Associated genes (1):
- SAH1 (adenosylhomocysteinase): implicated via orthology, IEA based on AHCY (Hsa)
